Co-inhibition by BTLA
Rattus norvegicus, Reactome, Enrichment Map gene sets

Identifier: 10185387
Note: members projected from human orthologs

Genes (5):
- Ptpn11 (protein tyrosine phosphatase, non-receptor type 11)
- Btla (B and T lymphocyte associated)
- Grb2 (growth factor receptor bound protein 2)
- Ptpn6 (protein tyrosine phosphatase, non-receptor type 6)
- Tnfrsf14 (TNF receptor superfamily member 14)
